microRNA set: GO0016020 membrane
Species: Rattus norvegicus
Database: miEAA, miRWalk GO mature

microRNAs (45):
rno-miR-1-3p rno-miR-100-5p rno-miR-122-5p rno-miR-124-3p rno-miR-128-3p rno-miR-130a-3p rno-miR-132-3p rno-miR-133a-3p rno-miR-133b-3p rno-miR-135b-5p rno-miR-146a-5p rno-miR-15a-5p rno-miR-15b-5p rno-miR-16-5p rno-miR-181a-5p rno-miR-18a-5p rno-miR-214-3p rno-miR-221-3p rno-miR-222-3p rno-miR-223-3p rno-miR-24-3p rno-miR-290 rno-miR-298-5p rno-miR-29a-3p rno-miR-29b-3p
rno-miR-29c-3p rno-miR-30a-3p rno-miR-30a-5p rno-miR-30b-5p rno-miR-30c-5p rno-miR-30e-5p rno-miR-320-3p rno-miR-322-5p rno-miR-328a-3p rno-miR-34a-5p rno-miR-378a-3p rno-miR-382-5p rno-miR-383-5p rno-miR-494-3p rno-miR-497-5p rno-miR-499-5p rno-miR-7a-5p rno-miR-99a-5p rno-miR-99b-5p rno-miR-9a-5p
